Catamenial pneumothorax
Homo sapiens, Enrichr library Rare Diseases AutoRIF ARCHS4 Predictions

Set type: genes associated with a disease
Resource: https://amp.pharm.mssm.edu/geneshot/

Genes (200):
ABCA2, ABLIM1, ABR, ACAP3, AGAP3, AGFG2, AGT, ALDH4A1, AMBP, ANAPC2, APLP2, APOC4-APOC2, APOH, ARF3, ARHGAP35, ARHGEF10L, ARHGEF11, ARHGEF17, ARHGEF25, ASGR2, ASPNAT, ATN1, ATP1A3, ATRN, ATXN7L3,
BCL2L2, BCL9L, BRSK1, C3, C4A, CADM3, CAMKK2, CAMTA2, CBX7, CDC42BPB, CDK18, CEP170B, CHRD, CLCN7, CLDN1, CLIP2, CLPTM1, CLSTN3, CNOT12, CNTNAP1, COBL, CPLX1, CPLX2, CSRP1, CTIF,
DAB2IP, DGKZ, DLG4, DNAJB2, DNAJC5, DNM1, DSP, DVL3, EEIG1, EFHD1, EPB41L1, F7, FAIM2, FAM168A, FAM168B, FBXO2, FURIN, GAA, GAS7, GIT1, GJB1, GLUD1, GNB1, GPR107, GRIN1,
GRINA, HCN2, HLF, IDS, IGSF8, INTS1, IQSEC1, ITIH3, ITPK1, ITPKB, JUP, KCNC3, KCNJ9, KCTD2, KHNYN, KIAA0513, LAMP1, LGI3, LMTK3, LRP1, LRP5, LTBP3, LYNX1, MAP3K10, MAPK8IP3,
MBP, MEGF8, MINK1, MLLT6, MPRIP, MTSS2, MTURN, MYRF, NACC2, NCDN, NCOR2, NCS1, NDFIP1, NDRG2, NDST1, NFE2L1, NGEF, NOMO1, NOMO2, NPTN, NR1D1, NUCB1, NUMA1, PACSIN1, PAQR6,
PHYHIP, PI4KA, PIP5K1C, PKD1, PKD1P1, PLEKHB1, PLEKHM2, PLXNB1, PLXNB2, PLXNB3, PNPLA6, PPL, PPP1R9B, PPP2R2C, PPP3R1, PRNP, PROC, PTGDS, RAB5B, RALGDS, RAP1GAP, RETREG2, RP11-958N24.1, RP5-1187M17.10, RRBP1,
RUSF1, SBF1, SCAF1, SEPTIN4, SERPINA6, SERPIND1, SERPINF2, SGSM2, SH3GLB2, SIRPA, SKI, SLC12A4, SLC12A5, SLC17A7, SLC23A2, SLC6A17, SNAP25, SORT1, SPOCK2, SPRYD3, SPTAN1, SPTBN1, SPTBN4, SUN2, SUPT6H,
SYN1, SYT7, TAOK2, TBC1D9B, TEF, TF, TGOLN2, THRA, TLE5, TM9SF4, TMBIM1, TMEM63B, TNK2, TNRC18, TOLLIP, TOM1L2, TP53INP2, TPPP, TUBB4A, WBP2, YWHAG, ZBTB4, ZC3H7B, ZER1, ZSWIM8
